# Wt1 (WT1 transcription factor)

Organism: Mus musculus
Source: TransmiR v3, ChIP-seq

Level 1: binding at a predicted promoter (81):
mmu-mir-3100, mmu-mir-718, mmu-mir-19b-1, mmu-mir-6349, mmu-mir-8091, mmu-mir-7045, mmu-mir-12194, mmu-mir-8120, mmu-mir-19a, mmu-mir-350, mmu-mir-7687, mmu-mir-212, mmu-mir-6407, mmu-mir-8112, mmu-mir-18a, mmu-mir-3092, mmu-mir-6341, mmu-mir-203b, mmu-mir-6948, mmu-mir-1945, mmu-mir-5621, mmu-mir-8096, mmu-mir-6958, mmu-mir-7658, mmu-mir-3105,
mmu-mir-1955, mmu-mir-3102, mmu-mir-7088, mmu-mir-129-1, mmu-mir-1901, mmu-mir-7022, mmu-mir-3086, mmu-mir-101c, mmu-mir-7055, mmu-mir-6405, mmu-mir-7044, mmu-mir-5103, mmu-mir-7012, mmu-mir-1933, mmu-mir-7032, mmu-mir-5104b, mmu-mir-6987, mmu-mir-12201, mmu-mir-8105, mmu-mir-7671, mmu-mir-7011, mmu-mir-1893, mmu-mir-26b, mmu-mir-1271, mmu-mir-107,
mmu-mir-1905, mmu-mir-5110, mmu-mir-7669, mmu-mir-6926, mmu-mir-3083b, mmu-mir-12192, mmu-mir-3081, mmu-mir-196b, mmu-mir-6537, mmu-mir-3075, mmu-mir-6977, mmu-mir-706, mmu-mir-101a, mmu-mir-5106, mmu-mir-677, mmu-mir-762, mmu-mir-5132, mmu-mir-7005, mmu-mir-1956, mmu-mir-10a, mmu-mir-721, mmu-mir-6236, mmu-mir-132, mmu-mir-5119, mmu-mir-6347,
mmu-mir-1946b, mmu-mir-5620, mmu-mir-17, mmu-mir-707, mmu-mir-92a-1, mmu-mir-20a

Level 2: binding at a promoter supported by high-throughput data (195):
mmu-mir-6541, mmu-mir-33, mmu-mir-5125, mmu-mir-6919, mmu-mir-5098, mmu-mir-5113, mmu-mir-345, mmu-mir-1306, mmu-mir-7021, mmu-mir-7061, mmu-mir-3084-1, mmu-mir-6979, mmu-mir-7030, mmu-mir-6374, mmu-mir-6986, mmu-mir-7661, mmu-mir-3094, mmu-mir-6971, mmu-let-7e, mmu-mir-7213, mmu-mir-5114, mmu-mir-16-1, mmu-mir-8108, mmu-mir-5619, mmu-mir-28a,
mmu-mir-6967-1, mmu-mir-8092, mmu-mir-652, mmu-mir-7115, mmu-mir-7009, mmu-mir-704, mmu-mir-3077, mmu-mir-219b, mmu-mir-30a, mmu-mir-6970, mmu-mir-1967, mmu-mir-664, mmu-mir-7000, mmu-mir-7227, mmu-mir-705, mmu-mir-6990, mmu-mir-7237, mmu-mir-744, mmu-mir-6952, mmu-mir-1192, mmu-mir-5616, mmu-mir-6945, mmu-mir-125a, mmu-mir-7657, mmu-mir-5130,
mmu-mir-103-2, mmu-mir-546, mmu-mir-8103, mmu-mir-1291, mmu-mir-326, mmu-mir-1981, mmu-mir-1894, mmu-mir-7118, mmu-mir-8102, mmu-mir-1927, mmu-mir-149, mmu-mir-7019, mmu-mir-29b-2, mmu-mir-15a, mmu-mir-1839, mmu-mir-1947, mmu-mir-146b, mmu-mir-99b, mmu-mir-7001, mmu-mir-7081, mmu-mir-151, mmu-mir-1960, mmu-mir-6241, mmu-mir-5100, mmu-mir-6965,
mmu-mir-1843b, mmu-mir-1b, mmu-mir-3113, mmu-mir-186, mmu-mir-30d, mmu-mir-32, mmu-mir-193a, mmu-mir-26a-2, mmu-mir-1898, mmu-mir-8097, mmu-mir-8101, mmu-mir-8098, mmu-mir-466q, mmu-mir-5101, mmu-mir-6967-2, mmu-mir-1895, mmu-mir-7040, mmu-mir-98, mmu-mir-6898, mmu-mir-207, mmu-mir-3473g, mmu-mir-5623, mmu-mir-7091, mmu-mir-6943, mmu-mir-7008,
mmu-mir-7225, mmu-mir-6934, mmu-mir-1191b, mmu-mir-6999, mmu-mir-1934, mmu-mir-761, mmu-mir-1942, mmu-mir-1982, mmu-mir-691, mmu-mir-30c-2, mmu-mir-30e, mmu-mir-7659, mmu-mir-7016, mmu-mir-6539, mmu-mir-30c-1, mmu-mir-6418, mmu-let-7f-2, mmu-mir-7675, mmu-mir-5618, mmu-mir-491, mmu-mir-505, mmu-mir-1938, mmu-mir-874, mmu-mir-26a-1, mmu-mir-7655,
mmu-mir-719, mmu-mir-6920, mmu-mir-6901, mmu-mir-7077, mmu-mir-1957a, mmu-mir-6998, mmu-mir-7041, mmu-mir-879, mmu-mir-3087, mmu-mir-6997, mmu-mir-29c, mmu-mir-7026, mmu-mir-203, mmu-mir-7664, mmu-mir-2861, mmu-mir-7670, mmu-mir-7078, mmu-mir-6904, mmu-mir-5134, mmu-mir-6930, mmu-mir-6896, mmu-mir-145a, mmu-mir-7647, mmu-mir-8107, mmu-mir-6916,
mmu-mir-7085, mmu-mir-3473f, mmu-mir-7035, mmu-mir-3618, mmu-mir-7a-1, mmu-mir-3064, mmu-mir-143, mmu-mir-6910, mmu-mir-6993, mmu-mir-210, mmu-mir-7231, mmu-mir-6899, mmu-mir-7236, mmu-mir-687, mmu-mir-7036b, mmu-mir-378a, mmu-mir-6988, mmu-mir-6960, mmu-mir-3154, mmu-mir-6951, mmu-let-7g, mmu-mir-3960, mmu-mir-3061, mmu-mir-1950, mmu-mir-128-1,
mmu-mir-692-1, mmu-mir-5131, mmu-mir-7015, mmu-mir-7243, mmu-mir-6935, mmu-mir-7663, mmu-mir-6959, mmu-mir-6903, mmu-mir-6968, mmu-mir-7042, mmu-let-7i, mmu-mir-1902, mmu-mir-6927, mmu-mir-199b, mmu-mir-574, mmu-mir-6962, mmu-mir-7024, mmu-mir-185, mmu-mir-7087, mmu-mir-6911
